Organism: Homo sapiens
Source: ChEA3 tissue library, prostate
Content: genes co-expressed with the factor in samples of this tissue

Co-expressed genes (300):
DEFB109B, XX-FW81066F1.2, RP11-403P17.5, SIGLEC22P, GLUD1P6, ALPI, AC025263.3, RPL23AP51, REG3A, RP11-15B24.3, RP11-303G3.6, RP5-937E21.8, SIGLEC6, PPP1R2P1, AC055876.1, RP11-382B18.5, CSH1, RP11-343C2.7, AC010642.2, PARP4P3, CLDN34, RP11-433C9.3, OR6E1P, AC073135.8, CICP6,
DEFB131A, RP11-192I24.1, WFIKKN2, BMS1P21, RP1-172N19.1, CTD-2547E10.6, IGKJ2, AC004381.8, RP11-586K12.13, RP11-605P22.1, ARSLP1, RP11-536C10.20, RP11-506K19.1, RP11-697N18.3, PFN1P3, DEFB109D, RP11-402G3.5, RP11-1221G12.2, CTD-2313N18.7, GOLGA8M, RP11-402G3.3, RP11-481L19.3, RAB40AL, RP11-157L3.6, RP11-407P15.1,
RP11-23J9.6, AC007228.8, BPIFB9P, RP11-141C7.5, RP11-369J21.13, ENPP7P1, RP11-123K3.4, IDSP1, PGA5, RP11-77K12.5, RP13-210D15.4, RP11-403I13.4, HSFY2, TMEM247, AC005779.2, OR8T1P, FAM238A, RP4-614O4.11, RP11-215A19.2, CTD-2285G11.1, RP13-228J13.10, RP13-33H18.1, CSPG4P5, CSH2, GS1-124K5.8,
AC093063.2, ESRRAP2, EEF1DP2, TRGV1, CHST4, LDC1P, BCRP7, RP11-145E5.5, AC016582.2, GS1-600G8.4, GOLGA2P2Y, CTD-2649C14.1, OR2A1, TSSK1B, ANKRD62P1, RP11-508N22.9, AP005242.1, RP11-23J9.7, ENDOU, RBMY2BP, RP11-844P9.2, RP11-505K9.4, AP002884.2, RP11-885B4.2, RP11-727A23.8,
RP11-536C10.12, IL21, FAM74A3, RP11-795F19.5, SAA2-SAA4, RP11-342A23.1, ANTXRLP1, SMIM2, RP4-809F18.1, SMURF2P1, MRPL35P3, RP11-100G15.10, UBE2Q2P6, GPR79P, TRGV5, ANKFN1, RP11-474N8.9, MIPEPP3, ADGRG3, RP11-727A23.1, RP11-212P7.1, AC090774.2, AC023908.1, GS1-259H13.13, RP13-210D15.9,
ENPP7P7, BMS1P7, IGKJ1, SPDYE18, AL365273.1, CYP4A26P, RP11-98L5.5, FIGNL2, RP11-69H7.2, HCG27, RP11-73B2.6, RP11-392E22.5, RP11-182J1.14, KLF17P2, OR5BT1P, CLCP1, RP11-193F5.4, ANKRD18CP, OR7E101P, RP11-403F21.4, ZCCHC18, INHCAP, CTXN2, FAM90A2P, UBE2Q2P11,
FAM187B2P, RP3-370M22.8, SPTLC1P1, RP11-236F9.2, RP11-64D22.5, LINC00674, ENPP7P3, AC093724.2, RP11-343C2.9, RFPL1, FGF10, BMS1P3, RP1-37E16.12, ABCB1, TBC1D26, ZNF705A, FDPSP7, PYY2, FAM86KP, OR9K1P, MRPL42P4, RP11-340E6.1, RP11-81A22.5, CYP2G1P, CD99P1,
PPP1R2P4, MRPS31P4, NRN1L, RPSAP41, IMPA1P1, C3orf85, CCDC33, NME2P1, SLC6A21P, RP11-529H20.3, TCP10L, ATXN3L, GOLGA8O, FAM86FP, PGBD4P3, PTP4A1P6, RP11-404P21.9, DEFB109A, C5orf67, TSSK2, PRSS51, ENPP7P4, RP11-346J10.2, CTD-2666L21.1, CR848007.2,
ATE1OSP, TEX21P, PCBP2, TRDC, CAPN3, CTB-161M19.2, ACKR5, CICP4, GS1-114I9.3, LGALS17A, RP11-551L14.8, DASS-23B5.1, UGT2A3, OR5E1P, ZNF512, RPL13P6, RP11-100G15.12, GRIFIN, REP15, RP11-1281K21.2, RP11-741G21.1, ZBTB45P1, CDX1, PKD1L3, DMBT1,
RP11-266K4.1, NPM1P23, UBE2Q2P16, PTCHD3P1, KRT8P47, DRICH1, CTD-2104P17.1, LILRA4, MTTP, SULT1A2, OR5BK1P, RP11-214K3.25, ULK4P1, CYP4F24P, ULK4P2, RP11-106M3.2, GCSHP3, VPS11, OR7E12P, CADM3, MALRD1, LGALS9DP, TCAF2P1, IDI2, NR2E3,
OR5AH1P, RP11-55J15.2, CLEC19A, MOXD2P, RPL23AP11, HMGN2P27, CLEC20A, OR52V1P, RP11-330M2.4, RNF186, AC092835.2, AGAP13P, KIZ, RP11-1223D19.1, PIK3R6, EEF1DP7, RP11-119D9.4, GIMD1, LA16C-306E5.2, WASHC2FP, RP11-401E9.3, CCL27, IFITM4P, LA16C-60G3.6, FAM91A3P,
PPP2R2D, SRP54-AS1, CSPG4P13, ENPP7P2, FBP2, GUCY2C, AP000304.12, ACOT6, RPS4XP16, RAB28P5, GPR65, SCAMP1, KCNE5, ACTG1P10, RP11-65B7.2, AF011889.5, XXBAC-BPG181B23.6, PTMAP3, SIGLEC17P, RP11-104G3.2, HAND2, NCOR1P1, RP11-206L10.8, RP11-756A22.7, RPL23AP53

Transcription factor: ZBTB32 (zinc finger and BTB domain containing 32)
